# MP_ABNORMAL_GLOMERULAR_CAPILLARY_THROMBOSIS

Organism: Mus musculus
Source: MSigDB 2026.2.Mm, Mammalian Phenotype Ontology

any anomaly in the formation or presence of one or more thrombi within the renal glomerular capillaries

Members (6):
Apoe Cfh Golm1 Nos3 Pdgfrb Tusc2

Exact source: MP:0011508
